# episodic kinesigenic dyskinesia 3

Organism: Rattus norvegicus
Source: Rat Genome Database disease ontology annotations
Evidence codes: ISO sequence orthology

A dystonia characterized by dystonia, chorea, athetosis, and other hyperkinetic movements that has material basis in heterozygous mutation in the TMEM151A gene on chromosome 11q13.

Genes annotated directly (1):
- Tmem151a (transmembrane protein 151A): ISO from OMIM; ISO from ClinVar PMID:25741868

Identifier: DOID:0060944
Synonyms: EKD3; TMEM151A-RELATED CONDITION
Parent terms: is a autosomal dominant disease; is a dystonia
